Relations of Saccharomyces cerevisiae HFM1 in curated interaction databases, through Pathway Commons

HFM1 interacts with LSM6 (IntAct/BioGRID) [PMID 10900456]; MLH1 (BioGRID) [PMID 28051769]; SSA1 (IntAct) [PMID 19536198]; SSA2 (IntAct) [PMID 19536198].